fructose biosynthetic process (GO:0046370)
Mus musculus, miEAA, GO Annotations indirect mature

microRNAs (1):
mmu-miR-223-3p
